Organism: Mus musculus
Source: MSigDB 2026.2.Mm, Mammalian Phenotype Ontology

Members (57):
Wdr11, Atf5, Dkk1, Marveld2, Npc1, Cckar, Cetn2, Foxg1, Aqp3, Casp9, Hesx1, Gli3, Cnga2, Gsc, Hes1, Fancl, Itgb4, Gfy, Ebf2, Rdh10, Npy1r, Cep290, Bbs4, E2f4, Gdf11,
Hhex, Fezf1, Pou2af2, Ptch1, Zeb1, H2bc21, Npy2r, Casp3, Csk, Chl1, Bbs2, Htt, Chd7, Fst, Gsx2, Bbs1, Dlx5, Ascl1, Trp63, Lgals1, Carns1, Zfp423, Otx2, Or2b4, Insm1,
B3gnt2, Nxnl2, Pax6, Six1, Mkks, Ttc8, Six3

Set: MP_ABNORMAL_OLFACTORY_SYSTEM_MORPHOLOGY
any structural anomaly of the organs involved in smell
Exact source: MP:0005499
